PKA Activation In Glucagon Signaling R-HSA-164378
Homo sapiens, Enrichr library Reactome 2022

Set type: genes taking part in a curated pathway
Resource: https://reactome.org/download-data

Genes (16):
ADCY1, ADCY2, ADCY4, ADCY5, ADCY6, ADCY7, ADCY8, ADCY9, GNAS, PRKACB, PRKACG, PRKAR1A, PRKAR1B, PRKAR2A, PRKAR2B, PRKCA
